tryptophan-tRNA ligase activity
Saccharomyces cerevisiae S288C, Gene Ontology annotations

Catalysis of the reaction: ATP + L-tryptophan + tRNA(Trp) = AMP + diphosphate + L-tryptophanyl-tRNA(Trp).

Identifier: GO:0004830
Synonyms: tryptophanyl-tRNA synthetase activity
Parent terms: is a aminoacyl-tRNA ligase activity
Aspect: molecular function
Evidence codes: IBA biological aspect of ancestor; IDA direct assay; IEA electronic annotation; IMP mutant phenotype; ISA sequence alignment

Genes annotated directly (2):
- MSW1 (tryptophan--tRNA ligase MSW1): enables, IMP PMID:2999114; IEA; IBA; ISA PMID:2999114
- WRS1 (tryptophan--tRNA ligase WRS1): enables, IDA PMID:9046085; IEA; IBA
